trihydroxyferuloyl spermidine O-methyltransferase activity
Arabidopsis thaliana, Gene Ontology annotations

Catalysis of the reaction: trihydroxyferuloyl spermidine + S-adenosyl-L-methionine = dihydroxyferuloyl-sinapoyl spermidine + S-adenosyl-L-homocysteine + H+.

Identifier: GO:0080012
Synonyms: N1,N5,N10-tris-(5-hydroxyferuloyl)spermidine O-methyltransferase activity
Parent terms: is a O-methyltransferase activity
Aspect: molecular function
Evidence codes: IDA direct assay; IMP mutant phenotype

Genes annotated directly (1):
- TSM1 (S-adenosyl-L-methionine-dependent methyltransferases superfamily protein): enables, IDA PMID:18557837; IMP PMID:18557837
